Gene set: PMC10330983-ab-22-0432-Supplementary-Table-8.pdf-17-MAP4K4 MAP4K4
Species: Homo sapiens
Database: Enrichr library Rummagene kinases
Study: PMC10330983
Set type: gene sets mined from supplementary tables of open-access papers
Resource: https://rummagene.com/

Genes (20):
- MGST2 (microsomal glutathione S-transferase 2)
- MROH1 (maestro heat like repeat family member 1)
- MAP4K4 (mitogen-activated protein kinase kinase kinase kinase 4)
- MECOM (MDS1 and EVI1 complex locus)
- MRPS31 (mitochondrial ribosomal protein S31)
- MS4A18 (membrane spanning 4-domains A18)
- MAST2 (microtubule associated serine/threonine kinase 2)
- MED4 (mediator complex subunit 4)
- MKLN1 (muskelin 1)
- METTL4 (methyltransferase 4, N6-adenosine)
- MEGF11 (multiple EGF like domains 11)
- MET (MET proto-oncogene, receptor tyrosine kinase)
- MTM1 (myotubularin 1)
- MFSD6 (major facilitator superfamily domain containing 6)
- MEPE (matrix extracellular phosphoglycoprotein)
- MARK2 (microtubule affinity regulating kinase 2)
- MMP16 (matrix metallopeptidase 16)
- MRPL22 (mitochondrial ribosomal protein L22)
- MEI1 (meiotic double-stranded break formation protein 1)
- MICAL3 (microtubule associated monooxygenase, calponin and LIM domain containing 3)
